Gene list: protein localization to membrane (GO:0072657)
Species: Drosophila melanogaster
Database: FlyEnrichr library GO Biological Process GeneRIF
Set type: genes linked to the term through PubMed papers that mention both

Genes (14):
pk, Rap1, Cul3, arm, cno, numb, tor, Acam, mira, aPKC, gcl, nmo, pon, Rab11
